Disease: molybdenum cofactor deficiency type B
Species: Mus musculus
Database: Alliance of Genome Resources disease annotations
Description: A molybdenum cofactor deficiency that has material basis in homozygous or compound heterozygous mutation in the MOCS2 gene on chromosome 5q11.
Identifier: DOID:0111163
Synonyms: combined deficiency of sulfite oxidase, xanthine dehydrogenase and aldehyde oxidase type B; MOCODB; MOCODB1; MOCOD type B; MOCS2-RELATED CONDITION; MOLYBDENUM COFACTOR DEFICIENCY B1
Parent terms: is a molybdenum cofactor deficiency
Evidence codes: IEA electronic annotation; TAS traceable author statement

Associated genes (1):
- Mocs2 (molybdenum cofactor synthesis 2): implicated, TAS (Mocs2<tm1(KOMP)Vlcg>) PMID:27138983 | implicated via orthology, IEA based on MOCS2 (Hsa), Mocs2B (Dme), nmrk-1 (Cel)
